Gene list: male tail development variant WBPhenotype:0001297
Species: Caenorhabditis elegans
Database: WormEnrichr library Phenotypes WormBase 2018
Set type: genes associated with a phenotype

Genes (37):
cod-10 dmd-3 egl-38 egl-5 grd-1 grd-2 grd-8 grd-9 lep-2 lin-17 lin-48 lin-49 lin-59 mab-17 mab-9 mel-25 pal-2 pop-1 ptr-1 ptr-18 ptr-2 ptr-20 ptr-23 ptr-4 qua-1
sem-4 srd-16 sur-2 unc-61 vab-10 vab-3 vab-8 wrt-1 wrt-4 Y48G8AL.15 Y49E10.4 Y65B4BL.6
